# regulation of lipoprotein lipid oxidation

Organism: Mus musculus
Source: Gene Ontology annotations
Aspect: biological process
Evidence codes: IEA electronic annotation; ISO sequence orthology

Any process that modulates the rate, frequency or extent of lipoprotein lipid oxidation. Lipoprotein lipid oxidation is the modification of a lipoprotein by oxidation of the lipid group.

Genes annotated directly (1):
- Lep (leptin): involved in, ISO; IEA

Further genes annotated to more specific terms (1):
- Apod (apolipoprotein D)

Identifier: GO:0060587
Parent terms: is a regulation of lipid metabolic process; is a regulation of lipoprotein oxidation
Regulates: regulates lipoprotein lipid oxidation
Child terms with annotated genes: negative regulation of lipoprotein lipid oxidation (1)
